Gene list: IGR1
Species: Homo sapiens
Database: Harmonizome dataset CCLE Cell Line Gene Expression Profiles
Set type: cell line
Association: gene-cell line associations by differential expression of gene across cell lines
Measurement: gene expression by microarray

High expression (303):
REXO6P, PLAA, MLANA, CAAP1, SH3PXD2B, MCF2L, CAPN3, IFT74, VPS33B, SDHB, SNCA, EN2, PHACTR1, DCT, SLAMF9, PPARGC1A, LINC01588, LINC00518, ATOX1, ENPP1, TYRP1, OR8D2, FMN1, TRMU, IFT81,
TMEM161B, LOC157273, OR7A5, CTNNB1, TEKT3, ATP6V0D2, TUSC1, RHEB, CDK2, OPA1, HAUS6, PNPLA3, CFAP61, LOC100506331, IMMT, PLB1, ZCCHC9, UBR4, NCKAP5L, MBL2, MOB3B, RAD52, PGK1, LONRF1, AKR7A2,
TRIM63, FOCAD, CIT, ABCG5, PAEP, DMAC1, EIF3I, TRPM1, ACSL3, VPS53, ADIPOR2, FAHD2A, SH3TC2, LOC100505912, NAV2, SUFU, KIAA1549L, LOC100507424, TRIM62, APTX, ATP7A, GAPDHS, OMG, SLC5A4, MXI1,
RILPL1, ACTG2, RPS6, LINC00520, KLHL9, TECPR2, LOC100507547, PLAAT1, APOLD1, MAFF, RASSF3, UBAP1L, LRGUK, HHAT, AFG1L, CSMD1, PMCH, PFKFB4, BEST1, MINAR1, CLN8, PLGRKT, USH2A, GNLY, KCMF1,
KCP, CIAO1, SPACA3, OCA2, FRZB, PSEN2, MYOZ2, ABCB5, NR4A3, DCP1B, GRAMD4, UTP20, ST6GALNAC3, HSD3B2, EQTN, ZNF674, LOC100506675, TDRD3, RAB32, TANGO2, ELSPBP1, BCAS3, PARVB, ENTHD1, LINC00308,
S100G, ZNF513, DEFB126, MRPL43, MTX3, MITF, SHC4, CTNS, KRT86, AMMECR1L, DNAJC16, LOC100128288, SEMA4C, LOC100506459, PLEKHA5, RRAGA, MYLIP, SMCO3, HCCAT5, IL12RB2, AGAP3, USP8, LPIN1, CES5A, IGF1,
ZFYVE16, CLDN20, MRPL35, TFAP2A, MIGA1, MGC16025, CCN3, DMXL1, KRABD2, DHRSX, SH3BP5, TULP3, PAX3, MYOT, DHX33, CNDP1, BIN3, TRPV4, CRYGS, DLD, AGK, XPNPEP3, MTMR9LP, MMP12, ANKRD39,
TBC1D7, CTLA4, XPO4, DPH3P1, LOC441601, MELTF, SEMA6A, PMEL, KLHL34, RHNO1, AFAP1L1, AHCYL1, CA14, ZNF382, SBF1, GK, LOC100505878, TTC16, SNORA61, ENTPD6, ITPKB, LAMA1, LOC100289098, ZSCAN20, STGC3,
COX7B, DNAJC27, PPIB, FOXM1, EXTL1, COL10A1, VPS8, SLC35B4, SLC16A6, HSDL1, NPPC, C1QBP, GPR180, HEATR5B, IKZF4, RHOQ, ZNF280B, DENND4C, MZT1, TBX20, C16orf95, GPR143, ACACB, MYH10, SLC45A2,
SEMA5A, PLEKHH1, GXYLT1, DNAJA4, QPCT, CHL1-AS2, CLEC4C, HMGXB4, CDC16, OTUD3, IDI2-AS1, TMPRSS11B, TGFBRAP1, MDGA2, PRDM7, KIF6, MRTO4, PPIEL, CHCHD5, SLC39A6, LNPK, SLC1A4, PKNOX2, TOMM22, SLC22A23,
LOC100506358, SLC28A3, ST7-AS2, ONECUT1, ZNF197, ZMAT5, LIPI, CST2, CDR2L, TMEM167A, PRDM15, PRTG, PLA1A, EME1, TIGAR, TMEM51, ST3GAL5, NDUFB11, TYR, XYLB, MAFB, CUL1, MEGF10, DEPDC5, AGPS,
OSTM1, TKTL1, MIMS1, IGSF11, MIEF1, CHPT1, LRRC28, LOC285000, TMTC2, H1-9P, MPZ, USP48, DYNLT3, KIAA0930, SCO2, CSRP2, NOL10, EMC1, CD63, AGAP11, EZHIP, EIF2S2, FAM167B, SOST, SLC26A6,
PMP22, STX8, DEFB127

Low expression (245):
ACTG1, MELK, OR10H2, SPATA16, GPR132, NEFH, PRKAR1A, FCRL3, OR2B3, LOC100506585, ZNF496, FRA10AC1, PPP1CA, DAGLA, WFIKKN1, IQCF3, MCL1, DEGS2, C2CD3, LRRC20, KRT37, HMGCS2, SLC45A4, LOC284648, USP49,
ZNF599, KCNK9, SIGLEC17P, GAL3ST3, FREM3, MARCHF5, SGF29, PHGR1, HBD, BMP10, KDM2A, CELA3B, BCORL1, R3HDM4, RPL38, GRK2, CTDSP2, IFNL2, GDF9, PTPA, IL1RAPL2, UBE2A, CLCNKB, FANCC, COL8A2,
OR7A17, NOP9, CSDC2, RAB11B, LRRN4, PLXNA3, CFAP107, CCDC88B, BCAM, RBM4B, TIRAP, TMEM203, GPR15, ABI3, CRY2, ZNF48, TMEM25, SAC3D1, FBLN7, CCDC13, NFATC1, KCNJ9, IDE, NUMA1, SSNA1,
ADORA2A, OR2C1, MATK, BBLN, H1-2, GML, IL33R, KLF16, FPGS, TLE5, IL38, NR1I2, FBXL19, DKFZp451B082, ZBTB7B, HAP1, ORMDL3, LOC100129476, TDRG1, RPS23, GABRQ, TEX101, DHRS12, SMIM20, ZNF408,
TAS2R38, HDGF, CLDN5, IFNL1, LINC00687, IRAK1, MORN5, STX5, MOV10L1, ADPRHL1, WNT2B, DYRK1A, AADACL2, OBP2A, MELTF-AS1, C2CD4B, CCRL2, D21S2088E, SRARP, ATXN8OS, FAM89B, DDX1, DPP3, NUDT14, PWRN2,
GPR61, ESRG, AANAT, PRKAR1B, PACS2, UBAP1, SLC6A9, TOP3B, PLXNB1, MST1R, LRG1, IFITM2, NPY, CA7, SCYL1, DRC12, CALHM5, CD7, TMEM259, ADAM11, UPK3A, CIZ1, TTLL9, SMOC1, NECAB2,
NPAP1, KRT76, MIR1915HG, SGTA, PLD5, ZNF835, H1-8, UBXN1, OSBP, SPINDOC, LOC100131655, ADAMTSL3, TAF15, MYL11, TBC1D26, ELF4, AGO2, KCNK6, PLIN4, OR5P3, SAXO5, SRGAP3, NUP210P1, TMEM258, GUCA2A,
A4GALT, ERCC2, OR10C1, PGBDF, EGOT, SIAH3, TAGLN3, IGHE, SPNS3, ADAT3, POLE3, BTBD8, GDF3, CX3CR1, PNP, MYOC, C22orf46P, UGT2B4, RFX2, ARRB2, MAPK15, C9orf78, WWOX, DRD2, PTH2,
INTS5, FAM131B, POLR3C, HTN1, TTLL11, GTSF1L, EDF1, ZFPL1, GGN, JUNB, CCL25, SPATA25, FGF21, CASTOR3P, MIR600HG, RPL10L, AAMDC, ZNF460, TAFAZZIN, SIGLEC1, PAMR1, DMTN, APBA1, CDK15, FLOT2,
SNORD8, CDH8, CTC1, RASGEF1B, CERS6, IER2, ZCWPW1, ARHGAP23, IL17A, CRB2, KMT5B, SIMC1, RC3H2, ERVV-1, U2AF1, TNFSF14, TMIE, LRFN5, HES7, RELA
